dogs
Homo sapiens, Harmonizome dataset Phosphosite Textmining Biological Term Annotations

Set type: biological term
Association: protein-biological term associations by occurrence of biological term in abstracts of publications describing phosphosite on protein
Measurement: association by text-mining

Genes (144):
- PTK2B (protein tyrosine kinase 2 beta)
- PXN (paxillin)
- LLGL1 (LLGL scribble cell polarity complex component 1)
- STAT3 (signal transducer and activator of transcription 3)
- CDH1 (cadherin 1)
- PIGR (polymeric immunoglobulin receptor)
- PDGFRB (platelet derived growth factor receptor beta)
- SLC1A2 (solute carrier family 1 member 2)
- ERBB2 (erb-b2 receptor tyrosine kinase 2)
- RDX (radixin)
- ANXA2 (annexin A2)
- PARD3 (par-3 family cell polarity regulator)
- GIT1 (GIT ArfGAP 1)
- SCNN1B (sodium channel epithelial 1 subunit beta)
- CDK4 (cyclin dependent kinase 4)
- ARHGAP31 (Rho GTPase activating protein 31)
- CEACAM1 (CEA cell adhesion molecule 1)
- CLDN16 (claudin 16)
- LGALS3 (galectin 3)
- TRPV5 (transient receptor potential cation channel subfamily V member 5)
- PAK1 (p21 (RAC1) activated kinase 1)
- UTRN (utrophin)
- CALD1 (caldesmon 1)
- PBK (PDZ binding kinase)
- AKT1 (AKT serine/threonine kinase 1)
- MYBPC3 (myosin binding protein C3)
- FXYD1 (FXYD domain containing ion transport regulator 1)
- MARK2 (microtubule affinity regulating kinase 2)
- PPP1R14A (protein phosphatase 1 regulatory inhibitor subunit 14A)
- RAN (RAN, member RAS oncogene family)
- CLNS1A (chloride nucleotide-sensitive channel 1A)
- MAPT (microtubule associated protein tau)
- RPS6KA1 (ribosomal protein S6 kinase A1)
- MET (MET proto-oncogene, receptor tyrosine kinase)
- GSK3B (glycogen synthase kinase 3 beta)
- CD44 (CD44 molecule (IN blood group))
- STAT1 (signal transducer and activator of transcription 1)
- JUP (junction plakoglobin)
- CFL1 (cofilin 1)
- ARHGEF2 (Rho/Rac guanine nucleotide exchange factor 2)
- ROCK1 (Rho associated coiled-coil containing protein kinase 1)
- KCNJ10 (potassium inwardly rectifying channel subfamily J member 10)
- MAPK3 (mitogen-activated protein kinase 3)
- PLEKHG5 (pleckstrin homology and RhoGEF domain containing G5)
- SPTAN1 (spectrin alpha, non-erythrocytic 1)
- CTNND1 (catenin delta 1)
- SLC12A3 (solute carrier family 12 member 3)
- PDPK1 (3-phosphoinositide dependent protein kinase 1)
- TRPV4 (transient receptor potential cation channel subfamily V member 4)
- RAB11FIP2 (RAB11 family interacting protein 2)
- TTN (titin)
- CASQ1 (calsequestrin 1)
- AHR (aryl hydrocarbon receptor)
- OCLN (occludin)
- KCNK3 (potassium two pore domain channel subfamily K member 3)
- GPSM2 (G protein signaling modulator 2)
- MSN (moesin)
- GJA1 (gap junction protein alpha 1)
- CDKN1B (cyclin dependent kinase inhibitor 1B)
- CANX (calnexin)
- NUMB (NUMB endocytic adaptor protein)
- NHERF1 (NHERF family PDZ scaffold protein 1)
- ADD1 (adducin 1)
- SMAD2 (SMAD family member 2)
- EPHA2 (EPH receptor A2)
- VIL1 (villin 1)
- MAPKAPK2 (MAPK activated protein kinase 2)
- SLC4A1 (solute carrier family 4 member 1 (Diego blood group))
- SNAI2 (snail family transcriptional repressor 2)
- YES1 (YES proto-oncogene 1, Src family tyrosine kinase)
- DNM1 (dynamin 1)
- MAPK1 (mitogen-activated protein kinase 1)
- KCNE2 (potassium voltage-gated channel subfamily E regulatory subunit 2)
- DDR1 (discoidin domain receptor tyrosine kinase 1)
- PKD2 (polycystin 2, transient receptor potential cation channel)
- PPP1R12A (protein phosphatase 1 regulatory subunit 12A)
- PLN (phospholamban)
- RAB3IP (RAB3A interacting protein)
- P2RY1 (purinergic receptor P2Y1)
- RET (ret proto-oncogene)
- RYR2 (ryanodine receptor 2)
- CAV1 (caveolin 1)
- AQP2 (aquaporin 2)
- VIM (vimentin)
- AKAP13 (A-kinase anchoring protein 13)
- RPS6 (ribosomal protein S6)
- AQP4 (aquaporin 4)
- TJP2 (tight junction protein 2)
- CDKN1A (cyclin dependent kinase inhibitor 1A)
- PRKCA (protein kinase C alpha)
- GSK3A (glycogen synthase kinase 3 alpha)
- SLC9A3 (solute carrier family 9 member A3)
- SLC9A1 (solute carrier family 9 member A1)
- ATP1A1 (ATPase Na+/K+ transporting subunit alpha 1)
- CLDN4 (claudin 4)
- CTNNB1 (catenin beta 1)
- EGFR (epidermal growth factor receptor)
- CASQ2 (calsequestrin 2)
- SRC (SRC proto-oncogene, non-receptor tyrosine kinase)
- EZR (ezrin)
- SLC28A2 (solute carrier family 28 member 2)
- DGKA (diacylglycerol kinase alpha)
- GAB1 (GRB2 associated binding protein 1)
- VASP (vasodilator stimulated phosphoprotein)
- PPP1R16B (protein phosphatase 1 regulatory subunit 16B)
- SLC6A6 (solute carrier family 6 member 6)
- PRKD1 (protein kinase D1)
- STAT5A (signal transducer and activator of transcription 5A)
- SLC6A12 (solute carrier family 6 member 12)
- PIK3R1 (phosphoinositide-3-kinase regulatory subunit 1)
- MYL12B (myosin light chain 12B)
- ERBB4 (erb-b2 receptor tyrosine kinase 4)
- PPP2CA (protein phosphatase 2 catalytic subunit alpha)
- TIAM1 (TIAM Rac1 associated GEF 1)
- VCL (vinculin)
- BCL2 (BCL2 apoptosis regulator)
- BAIAP2 (BAR/IMD domain containing adaptor protein 2)
- SNAI1 (snail family transcriptional repressor 1)
- AQP5 (aquaporin 5)
- KCNQ1 (potassium voltage-gated channel subfamily Q member 1)
- MCL1 (MCL1 apoptosis regulator, BCL2 family member)
- MYL9 (myosin light chain 9)
- MAPK14 (mitogen-activated protein kinase 14)
- NOS1 (nitric oxide synthase 1)
- CDK6 (cyclin dependent kinase 6)
- CRYAB (crystallin alpha B)
- TGFBR2 (transforming growth factor beta receptor 2)
- CLDN2 (claudin 2)
- LYN (LYN proto-oncogene, Src family tyrosine kinase)
- ETS1 (ETS proto-oncogene 1, transcription factor)
- ALOX5 (arachidonate 5-lipoxygenase)
- BCAM (basal cell adhesion molecule (Lutheran blood group))
- PTEN (phosphatase and tensin homolog)
- RHBG (Rh family B glycoprotein)
- SPTLC1 (serine palmitoyltransferase long chain base subunit 1)
- ATP7A (ATPase copper transporting alpha)
- ATP5PD (ATP synthase peripheral stalk subunit d)
- NOS3 (nitric oxide synthase 3)
- FYN (FYN proto-oncogene, Src family tyrosine kinase)
- PARD3B (par-3 family cell polarity regulator beta)
- APC (APC regulator of Wnt signaling pathway)
- RRAS (RAS related)
- DYNLT1 (dynein light chain Tctex-type 1)
- PTK2 (protein tyrosine kinase 2)
